Organism: Caenorhabditis elegans
Source: TF2DNA, genes with a predicted binding site upstream (part 2 of 2)

Predicted targets, continued:
lit-1, lmtr-2, lnp-1, lntl-1, lon-1, lon-8, lpd-2, lpr-1, lron-11, lron-4, lron-5, lron-7, lron-8, lrp-2, lrpr-1, lsl-1, lsm-6, lst-4, lsy-22, ltah-1.2, lurp-1, lury-1, lys-1, lys-4, lys-5,
lys-9, M01B2.10, M01D7.1, M01E10.3, M01E11.1, M01E5.2, M01F1.9, M01G12.5, M01G12.9, M01H9.4, M02D8.3, M02D8.5, M02D8.7, M02F4.2, M03B6.1, M03B6.5, M03C11.6, M03D4.4, M03F4.6, M03F8.6, M04C3.5, M04D8.5, M04G7.1, M05B5.3, M05D6.8,
M116.2, M117.3, M151.1, M151.3, M151.7, M162.15, M176.10, M18.6, M195.2, M195.4, M28.9, M6.11, M60.4, M7.12, M70.1, mab-20, mab-23, mab-31, madd-4, maf-1, magi-1, magu-1, mai-1, mai-2, mak-2,
malt-1, mam-3, mam-4, mans-1, mans-2, maoc-1, map-1, map-2, maph-9, marc-3, mask-1, math-1, math-11, math-14, math-16, math-25, math-26, math-3, math-32, math-33, math-38, math-6, math-8, max-1, max-2,
mbd-2, mboa-5, mca-1, mcd-1, mcm-10, mcm-4, mcm-5, mcm-6, mdl-1, mdmh-35, mdt-1.2, mdt-15, mdt-19, mdt-20, mdt-26, mdt-29, mec-15, mec-18, mec-2, mec-7, mec-8, meg-1, mei-1, meic-1, mek-1,
mek-2, mekk-3, mel-11, memb-1, memi-1, memi-3, men-1, mes-6, mesp-1, metl-2, metl-9, mett-10, mev-1, mex-1, mfap-1, mfsd-11, mfsd-12, mfsd-6, mfsd-8.2, mgl-2, mif-1, mif-4, mig-1, mig-13, mig-15,
mig-18, mig-2, mig-23, mig-39, mig-5, mina-1, mir-8199, mis-12, mix-1, mkk-4, mks-2, mks-3, mksr-1, mlc-6, mlc-7, mlk-1, mls-1, mlt-2, mlt-8, mlt-9, mltn-11, mltn-12, mltn-13, mltn-2, mltn-8,
mmcm-1, mml-1, mms-19, mnat-1, mnk-1, mnm-2, moa-2, mob-1, moc-2, moc-3, moc-5, mog-7, mogs-1, mom-4, mps-1, mps-2, mpst-2, mpst-5, mpst-6, mpz-1, mpz-5, mrck-1, mrp-6, mrpl-12, mrpl-19,
mrpl-24, mrpl-28, mrpl-30, mrpl-51, mrps-18.C, mrps-18A, mrps-18B, mrps-21, mrps-22, mrps-23, mrps-24, mrps-25, mrps-26, mrps-28, mrps-33, mrps-6, mrt-1, msa-1, msd-2, msh-4, msh-5, msh-6, msi-1, msp-36, msp-49,
msp-56, msp-65, msra-1, msrp-2, mtig-1, mtm-1, mtm-10, mtm-3, mua-3, mus-81, mut-15, mut-7, mxt-1, myo-1, myo-2, myo-3, myrf-2, nape-2, nas-16, nas-20, nas-21, nas-28, nas-29, nas-3, nas-31,
nas-37, nas-38, nas-4, nas-9, nath-10, nbs-1, ncam-1, ncr-1, ncs-2, ncs-3, ncs-6, ncx-4, ncx-5, ncx-6, ncx-9, ndab-1, ndab-2, ndnf-1, ndrr-1, ndrr-2, ndua-8, ndub-10, ndub-11, ndub-2, ndub-3,
ndub-5, ndub-6, nduc-2, nduf-2.2, ndx-3, ndx-6, ndx-7, ndx-9, ned-8, nefr-1, neg-1, nekl-3, nemp-1, nep-1, nep-10, nep-12, nep-16, nep-2, nep-24, nep-26, nex-2, nex-4, nft-1, nfyb-1, nhj-1,
nhr-1, nhr-10, nhr-109, nhr-110, nhr-111, nhr-115, nhr-119, nhr-120, nhr-121, nhr-122, nhr-126, nhr-127, nhr-14, nhr-140, nhr-146, nhr-147, nhr-148, nhr-152, nhr-155, nhr-161, nhr-168, nhr-173, nhr-174, nhr-175, nhr-177,
nhr-178, nhr-18, nhr-180, nhr-182, nhr-186, nhr-190, nhr-193, nhr-198, nhr-20, nhr-202, nhr-207, nhr-223, nhr-225, nhr-230, nhr-232, nhr-235, nhr-243, nhr-245, nhr-246, nhr-247, nhr-248, nhr-25, nhr-254, nhr-261, nhr-270,
nhr-272, nhr-273, nhr-276, nhr-277, nhr-281, nhr-34, nhr-35, nhr-44, nhr-45, nhr-51, nhr-53, nhr-6, nhr-60, nhr-62, nhr-64, nhr-68, nhr-69, nhr-72, nhr-75, nhr-82, nhr-84, nhr-85, nhr-88, nhr-89, nhr-95,
nhr-96, nhr-98, nhx-2, nhx-5, nhx-9, nifk-1, nish-1, nkat-1, nkb-2, nkcc-1, nlp-1, nlp-10, nlp-20, nlp-41, nlp-46, nlp-47, nlp-51, nlp-55, nlp-57, nlp-58, nlp-66, nlp-67, nlp-80, nlp-82, nlp-90,
nlt-1, nmrk-1, nmt-1, nmtn-1, nmy-2, nnt-1, noah-1, nog-1, nol-16, nol-58, nonu-1, nop-1, nos-1, nos-2, nos-3, nosr-1, nova-1, npa-1, npax-3, npp-12, npp-15, npp-16, npp-18, npp-4, npp-6,
npp-9, npr-10, npr-14, npr-15, npr-20, npr-25, npr-28, npr-32, npr-33, npr-34, npr-37, npr-38, npr-40, npr-41, npr-43, npr-45, nra-2, nrd-1, nrfl-1, nsf-1, nspa-2, nspa-4, nspa-5, nspa-6, nspa-7,
nspa-9, nspb-8, nspb-9, nspd-1, nspd-3, nspd-4, nspd-7, nspe-5, nspe-6, nspf-2, nspg-1, nspg-5, nspg-7.1, nspg-7.2, nsph-1.1, nsph-1.2, nssp-1, nssp-18, nssp-20, nssp-24, nssp-30, nssp-36, nssp-40, nssp-41, nssp-47,
nssp-49, nssp-5, nssp-51, nssp-59, nssp-62, nssp-63, nssp-66, nssp-67, nssp-72, nssp-73, nssp-75, nssp-8, nssp-83, nssp-88, nssp-90, nstp-1, nstp-9, nsun-1, nsun-2, nsun-5, nsy-7, nta-1, ntc-1, nte-1, ntl-2.1,
ntr-2, nuaf-5, nuaf-6, nuaf-7, nubp-1, nuo-6, nxf-1, oac-1, oac-13, oac-19, oac-20, oac-24, oac-29, oac-30, oac-31, oac-43, oac-45, oac-6, oac-9, oatr-1, oaz-1, obr-2, obr-3, ocr-3, odc-1,
odr-1, odr-10, odr-2, oig-1, oig-8, oma-1, oma-2, oops-1, ora-1, osg-1, osr-1, ost-1, osta-3, ostb-1, ostd-1, otpl-3, otpl-4, otpl-5, otub-1, otub-4, oxa-1, pabp-2, pad-2, paf-2, pag-3,
pah-1, paic-1, pak-2, pals-22, pals-23, pals-28, pals-30, pals-36, pals-37, pals-39, pals-4, pals-40, paml-1, panl-2, pap-3, papl-1, paqr-3, par-6, parn-2, pas-3, pash-1, pat-12, pat-2, pat-3, pat-4,
pax-2, pax-3, pbo-1, pbo-4, pbo-5, pbrm-1, pbs-3, pbs-5, pcca-1, pcf-11, pck-1, pcm-1, pcn-1, pcp-2, pcrg-1, pdcd-2, pde-1, pde-3, pde-4, pdf-2, pdhk-2, pdi-1, pdi-2, pdi-3, pef-1,
pelo-1, penr-1, pes-7, pes-8, pfd-5, pfk-1.2, pfn-2, pfs-2, pfut-1, pgam-5, pgap-1, pgap-2, pgap-3, pghm-1, pgl-3, pgp-3, pgp-4, pgph-1, pha-1, pha-2, pha-4, phat-3, phat-4, phat-7, phdh-1,
phf-15, phf-33, phg-1, phkb-1, pho-10, pho-13, pho-5, pho-7, php-3, pid-4, pif-1, pigq-1, pigt-1, pigu-1, pinn-4, pir-2, pitr-5, pitr-6, pix-1, pkc-2, pkd-2, pkg-2, pkhm-2, plag-15, pld-1,
plep-1, plg-1, plk-3, plpr-1, plst-1, pmk-1, pmk-3, pmp-2, pmp-3, pmt-1, pnc-1, pnc-2, png-1, pnn-1, pno-1, pola-1, pole-3, pole-4, polh-1, poml-4, pop-1, pot-1, ppgn-1, ppm-2, pps-1,
ppt-1, pptr-2, pqbp-1.1, pqe-1, pqn-13, pqn-18, pqn-20, pqn-24, pqn-25, pqn-26, pqn-27, pqn-36, pqn-37, pqn-39, pqn-51, pqn-54, pqn-59, pqn-62, pqn-68, pqn-71, pqn-72, pqn-76, pqn-78, pqn-79, pqn-8,
pqn-80, pqn-83, pqn-89, pqn-90, pqn-91, prde-1, prdh-1, prdx-3, prhg-1, prmt-1, prmt-6, prmt-7, prp-21, prp-38, prp-40, prp-9, prps-1, prx-1, prx-11, prx-12, prx-19, psa-3, psf-3, ptc-2, ptd-2,
ptl-1, ptp-1, ptp-3, ptps-1, ptr-12, ptr-16, ptr-17, ptr-20, ptr-21, ptr-22, ptr-25, ptr-4, ptr-9, ptrn-1, pud-3, pudl-1, pudl-2, puf-3, puf-4, puf-6, puf-9, pugs-2, pugs-7, pugs-9, pup-3,
pvf-1, pxd-1, pxl-1, pxn-2, pycr-1, pyp-1, qua-1, R01E6.5, R01E6.7, R01H2.1, R01H2.4, R02D5.8, R02F2.4, R02F2.7, R03A10.5, R03D7.15, R03G8.3, R03G8.4, R03H10.2, R03H10.7, R04B3.2, R04B3.3, R04B5.5, R04B5.6, R04D3.2,
R04D3.3, R04D3.4, R04E5.7, R04F11.2, R04F11.5, R05A10.8, R05D3.8, R05H10.1, R05H5.3, R05H5.7, R06B10.2, R06F6.12, R06F6.8, R07B7.6, R07B7.9, R07C12.1, R07C12.2, R07E5.4, R07E5.5, R07E5.7, R08A2.2, R08D7.4, R08D7.5, R08H2.10, R09A8.1,
R09A8.5, R09E10.13, R09E10.2, R09E10.5, R09H10.6, R09H3.2, R102.11, R102.3, R102.4, R102.8, R105.1, R107.2, R107.5, R107.9, R10D12.1, R10D12.10, R10D12.15, R10E11.6, R10E4.11, R10E8.1, R10F2.5, R10H10.3, R10H10.4, R11D1.7, R11F4.3,
R11G1.2, R11G1.7, R11H6.5, R12C12.4, R12C12.8, R13A1.1, R13A5.11, R13A5.15, R13D11.10, R13D11.3, R13H4.2, R144.11, R148.5, R148.7, R151.1, R151.4, R160.3, R160.4, R186.3, R186.8, R193.3, R52.4, R74.2, R74.7, rab-10,
rab-11.1, rab-14, rab-18, rab-28, rab-5, rabr-2, rabs-5, rad-50, rae-1, ram-2, ran-1, ran-4, ran-5, rars-1, rbc-2, rbf-1, rbg-2, rbm-26, rbm-3.1, rbm-3.2, rbm-39, rbpl-1, rcan-1, rcat-1, rcd-1,
rcor-1, rcs-1, rde-1, rde-8, rec-1, ref-1, rege-1, rfc-1, rfp-1, rft-1, rft-2, rga-1, rga-5, rgs-4, rgs-6, rgs-8.1, rgs-8.2, rgs-9, rho-1, rib-1, rib-2, ric-7, rict-1, rig-1, rike-1,
rip-1, rme-1, rme-4, rme-8, rnf-113, rnh-1.0, rnp-1, rnp-4, rnp-9, rod-1, rol-1, rom-1, rom-2, romo-1, rpa-1, rpa-4, rpb-4, rpc-11, rpc-2, rpc-25, rpl-10a, rpl-12, rpl-13A, rpl-14, rpl-17,
rpl-21, rpl-23A.1, rpl-23A.2, rpl-24, rpl-26, rpl-27A, rpl-30, rpl-35, rpl-35A, rpl-36, rpl-5, rplp-0, rplp-2.1, rpn-2, rpn-8, rpoa-2, rps-10, rps-11, rps-12, rps-17, rps-19, rps-24, rps-25, rps-6, rps-8,
rps-9, rpt-6, rsa-1, rsbp-1, rsd-2, rsef-1, rskd-1, rsp-6, rsp-7, rsr-1, rsu-1, rsy-1, rtcb-1, rtel-1, rtkn-1, rund-1, sacm-1L, saeg-2, sams-4, sars-2, sas-4, sas-6, sas-7, sbt-1, scav-1,
scav-2, scav-3, scav-4, scbp-2, scl-11, scl-12, scl-15, scl-17, scl-2, scl-21, scl-23, scl-24, scl-27, scl-6, scl-8, scly-1, sco-1, scpl-4, scrm-4, scvp-1, sdc-1, sde-2, sdf-9, sdha-1, sdha-2,
sdz-10, sdz-12, sdz-21, sdz-27, sdz-28, sdz-34, sdz-37, sdz-4, sea-1, sea-2, seb-3, sec-10, sec-12, sec-16A.2, sec-3, sec-31, sec-61.G, sec-62, sek-3, sel-10, sel-5, sel-8, sem-4, sem-5, semi-1,
ser-2, ser-7, serp-1.2, set-12, set-21, set-24, set-28, set-32, set-33, sex-1, sftb-1, sfxn-1.5, sfxn-5, sgk-1, sgo-1, sgt-1, shc-2, shl-1, shn-1, shq-1, shw-1, sid-5, sin-3, sipa-1, ska-3,
skat-1, skpo-1, skpt-1, skr-12, skr-13, skr-18, skr-7, slc-17.1, slc-17.2, slc-17.3, slc-17.5, slc-17.9, slc-25A18.2, slc-36.1, slc-36.5, slcr-46.3, slfl-3, slrp-1, sma-1, sma-10, sma-5, sma-9, smc-4, smcl-1, smcr-8,
smex-1, smf-1, smg-3, smg-6, smoc-1, smr-1, smrd-1, smrn-1, sms-1, sms-3, snb-2, snb-6, snf-11, snpc-3.1, snpc-3.2, snpn-1, snr-4, snrp-200, snt-1, snt-3, snu-13, snu-66, snx-1, soap-1, soc-2,
sod-1, sod-3, sod-5, sorf-1, sosi-1, sox-3, sox-4, spat-1, spc-1, spc-2, spch-1, spch-3, spcs-1, spd-1, spd-2, spd-5, spds-1, spe-17, spe-29, spe-38, spe-39, spe-4, spe-40, spe-45, spe-46,
spe-49, spe-55, spe-57, spe-58, spe-6, spe-9, spex-2, sph-1, sphk-1, spi-1, spi-3, spi-4, spia-1, spig-11, spig-13, spig-15, spig-18, spig-4, spig-6, spl-1, spn-4, spot-1, spp-13, spp-19, spp-22,
spp-29, spp-3, spp-5, spp-8, spr-2, spsb-1, sptl-2, sptl-3, sql-1, sqr-1, sqst-3, sqt-3, sqv-2, sqv-4, sqv-5, sqv-7, sra-14, sra-17, sra-2, sra-26, sra-32, sra-35, sra-36, sra-37, sra-38,
sra-39, srab-17, srab-20, srab-25, srab-8, srap-1, srb-19, srb-5, srb-7, srb-9, srbc-16, srbc-17, srbc-18, srbc-19, srbc-21, srbc-29, srbc-36, srbc-41, srbc-42, srbc-44, srbc-51, srbc-55, srbc-57, srbc-62, srbc-7,
srbc-84, srd-1, srd-30, srd-31, srd-34, srd-36, srd-41, srd-56, srd-61, srd-65, srd-66, srd-74, srd-75, srdf-2.2, srdf-3, sre-1, sre-14, sre-21, sre-3, sre-30, sre-31, sre-40, sre-42, sre-47, sre-56,
srg-1, srg-15, srg-16, srg-19, srg-25, srg-27, srg-32, srg-40, srg-44, srg-47, srg-56, srg-65, srg-67, srh-10, srh-100, srh-105, srh-112, srh-118, srh-137, srh-147, srh-148, srh-159, srh-166, srh-174, srh-177,
srh-182, srh-184, srh-190, srh-193, srh-2, srh-200, srh-21, srh-210, srh-211, srh-212, srh-216, srh-218, srh-219, srh-228, srh-229, srh-231, srh-234, srh-235, srh-236, srh-24, srh-248, srh-257, srh-261, srh-265, srh-266,
srh-27, srh-277, srh-282, srh-291, srh-297, srh-305, srh-36, srh-38, srh-40, srh-41, srh-47, srh-49, srh-50, srh-57, srh-69, srh-72, srh-82, srh-87, srh-88, sri-1, sri-15, sri-30, sri-36, sri-42, sri-43,
sri-47, sri-5, sri-54, sri-57, sri-73, srj-10, srj-13, srj-14, srj-20, srj-23, srj-25, srj-26, srj-27, srj-4, srj-44, srj-45, srj-50, srj-54, srj-57, srj-7, srj-9, srlf-13, srlf-14, srlf-3, srlf-30,
srlf-31, srlf-32, srlf-37, srm-1, srp-1, srp-3, srpa-72, srr-6, srrt-1, srsx-1, srsx-11, srsx-12, srsx-13, srsx-15, srsx-2, srsx-28, srsx-33, srsx-34, srsx-40, srsx-5, srsx-6, srsx-7, srt-3, srt-32, srt-38,
srt-47, srt-5, srt-55, srt-56, srt-6, sru-16, sru-17, sru-21, sru-26, sru-36, sru-9, srv-12, srv-19, srv-21, srv-31, srv-4, srv-9, srw-1, srw-101, srw-109, srw-127, srw-129, srw-132, srw-133, srw-14,
srw-16, srw-22, srw-23, srw-3, srw-31, srw-32, srw-36, srw-4, srw-43, srw-51, srw-54, srw-58, srw-61, srw-65, srw-67, srw-76, srw-79, srw-83, srw-96, srw-99, srx-10, srx-105, srx-108, srx-110, srx-113,
srx-115, srx-122, srx-125, srx-13, srx-131, srx-20, srx-23, srx-26, srx-28, srx-38, srx-4, srx-47, srx-54, srx-58, srx-6, srx-63, srx-65, srx-76, srx-77, srx-8, srx-86, srx-95, srx-98, srxa-10, srxa-11,
srxa-16, srxa-19, srxa-5, srxa-9, srz-1, srz-11, srz-23, srz-42, srz-6, srz-61, srz-70, srz-75, srz-78, srz-79, srz-85, srz-97, ssp-35, ssp-37, ssu-2, stdh-1, stg-2, sth-1, stip-1, stn-1, stn-2,
sto-1, sto-5, str-111, str-123, str-125, str-130, str-135, str-138, str-145, str-149, str-15, str-150, str-151, str-154, str-156, str-163, str-169, str-171, str-172, str-180, str-199, str-20, str-217, str-226, str-229,
str-23, str-236, str-243, str-245, str-248, str-261, str-262, str-267, str-27, str-32, str-39, str-4, str-41, str-47, str-48, str-55, str-57, str-66, str-67, str-68, str-7, str-74, str-8, str-86, str-87,
str-88, str-89, str-9, str-99, strl-1, strt-10, suca-1, sucl-2, sue-1, sumv-2, sup-26, supr-1, sups-1, suro-1, sut-1, sut-2, svh-1, swan-1, swd-2.2, swip-10, swm-1, swsn-3, swsn-4, swsn-9, swt-7,
syd-9, syf-1, syg-1, sym-4, symk-1, syp-1, syp-5, syx-3, szy-5, T01B4.3, T01C3.11, T01C3.3, T01C8.3, T01D1.7, T01D1.8, T01D3.3, T01G5.7, T01G6.1, T01H3.5, T02D1.8, T02E1.2, T02E9.5, T02E9.6, T02G6.11, T02H6.10,
T02H6.3, T03E6.2, T03E6.8, T03E6.9, T03F1.12, T03F6.10, T03F7.5, T03G6.3, T04A8.8, T04B2.8, T04B8.1, T04C12.11, T04C9.2, T04D3.8, T04F3.1, T04F8.3, T04H1.5, T05A1.5, T05A12.3, T05A12.4, T05A7.11, T05A8.8, T05B11.7, T05B4.10, T05B4.12,
T05B4.4, T05B4.9, T05B9.1, T05C12.11, T05C12.15, T05D4.5, T05E12.6, T05F1.11, T05F1.2, T05G5.4, T05H10.4, T05H4.11, T05H4.4, T06A10.2, T06C10.3, T06D10.3, T06D8.2, T06F4.1, T06G6.4, T06G6.5, T06G6.6, T07A9.14, T07A9.15, T07C4.3, T07D1.5,
T07D3.3, T07F8.1, T07H6.4, T08A9.13, T08B2.15, T08D2.2, T08D2.8, T08G2.2, T08G3.6, T08G3.7, T08G5.15, T08G5.8, T09A5.4, T09B4.5, T09B9.3, T09E11.9, T09E8.4, T09F3.4, T09F5.10, T10B10.4, T10B10.8, T10B11.4, T10B11.5, T10B11.6, T10B11.8,
T10B5.10, T10B5.2, T10B5.4, T10C6.6, T10C6.7, T10D4.1, T10E9.1, T10E9.2, T10G3.1, T10H4.13, T11B7.2, T11F9.13, T11F9.7, T11G6.4, T12A7.9, T12B5.14, T12B5.15, T12G3.4, T12G3.6, T13A10.2, T13B5.9, T13F2.2, T13F2.4, T13F3.6, T13F3.8,
T13F3.9, T13H5.1, T14B1.1, T14B4.1, T14B4.8, T14E8.2, T14G8.3, T15B12.2, T16A9.3, T16A9.5, T16G1.13, T16G1.4, T16G1.6, T16G1.9, T16H12.13, T16H12.2, T18D3.5, T18D3.6, T19A5.3, T19A6.1, T19B10.12, T19B4.5, T19C4.5, T19C9.10, T19D12.2,
T19D12.9, T19H12.12, T19H5.4, T20B3.14, T20D4.12, T20D4.13, T20D4.16, T20D4.3, T20D4.4, T20D4.9, T20F10.2, T21C12.8, T21C9.11, T21D9.2, T21E12.5, T21E3.2, T21E8.6, T21E8.7, T21G5.2, T21H8.5, T22B11.3, T22B7.3, T22B7.7, T22C1.12, T22C8.1,
T22C8.4, T22C8.6, T22D1.5, T22D1.8, T22F3.10, T22F3.11, T22G5.1, T23B12.5, T23B12.6, T23B5.3, T23D5.3, T23E1.3, T23E7.2, T23E7.6, T23G11.10, T23G5.2, T23G5.3, T23H2.3, T24A6.2, T24B8.4, T24B8.7, T24C4.2, T24D1.3, T24D5.1, T24D5.2,
T24D5.4, T24D5.6, T24E12.1, T24E12.3, T24H7.8, T25B6.5, T25B9.3, T25B9.8, T25E4.2, T25F10.4, T25G12.1, T25G12.11, T25G12.3, T25G3.1, T26A5.2, T26C11.4, T26C12.3, T26C5.3, T26E3.4, T26E3.7, T26E3.8, T26F2.1, T26H8.5, T27A1.1, T27A10.2,
T27A8.3, T27C10.8, T27E4.1, T27E7.1, T27E7.3, T27E9.6, T27F6.6, T27F7.12, T28A11.13, T28A11.18, T28A11.2, T28A11.3, T28A11.5, T28B11.1, T28B4.2, T28B8.3, T28C12.1, T28C12.6, T28D9.4, T28F3.5, T28F4.4, T28F4.6, tads-1, taf-13, taf-4,
tag-120, tag-138, tag-151, tag-234, tag-272, tag-278, tag-280, tag-307, tag-322, tag-329, tag-335, tag-353, tag-52, tag-77, tag-89, tald-1, talp-3, tam-1, tap-1, tat-3, tat-4, tat-5, tatn-1, tba-7, tbb-1,
tbc-16, tbc-18, tbc-19, tbc-2, tbc-9, tbcc-1, tbx-32, tbx-33, tbx-35, tbx-38, tbx-8, tdc-1, teg-4, ten-1, tes-1, tex-2, tfg-1, tgs-1, tgt-1, thoc-7, tim-1, tkr-3, tlk-1, tmc-1, tmed-1,
tmem-131, tmem-17, tmem-184, tmem-189, tmem-231, tmem-39, tmyb-1, tni-4, tnsl-1, tnt-2, toca-1, tofu-5, tofu-7, tomm-40, tomm-7, top-2, tpan-1, tph-1, tpi-1, tra-1, tra-2, trap-3, trap-4, tre-1, tre-2,
tre-3, tric-1B.2, trim-21, trm-1, trmt-10C.2, trp-1, trpl-5, trpp-11, trpp-6, trpp-9, trr-1, trt-1, try-1, try-12, try-13, tsct-2, tsen-2, tsp-14, tsp-18, tsp-4, tsp-7, tsp-8, tspo-1, ttbk-2.2, ttbk-5,
ttbk-7, ttc-36, ttc-39B, ttc-4, ttll-11, ttll-15, ttm-5, ttr-18, ttr-28, ttr-29, ttr-30, ttr-32, ttr-36, ttr-37, ttr-42, ttr-43, ttr-44, ttr-49, ttr-50, ttr-52, ttr-55, ttr-8, twk-16, twk-23, twk-28,
twk-29, twk-31, twk-32, twk-35, twk-40, twk-43, twk-49, twk-7, twnk-1, txdc-12.1, txdc-12.2, txdc-15, txdc-17, txt-11, txt-18, txt-2, tyr-3, tyr-4, uaf-1, ubc-12, ubc-21, ubc-23, ubc-7, ubc-9, ubh-4,
ubq-1, ubq-2, ubr-1, ubxn-3, ucp-4, ucr-1, ucr-2.2, uda-1, uev-2, ufd-3, ufl-1, ugt-14, ugt-19, ugt-30, ugt-39, ugt-41, ugt-42, ugt-45, ugt-48, ugt-50, ugt-55, ugt-63, ulp-1, unc-103, unc-120,
unc-13, unc-15, unc-18, unc-2, unc-22, unc-25, unc-26, unc-29, unc-32, unc-4, unc-45, unc-46, unc-47, unc-49, unc-52, unc-6, unc-73, unc-82, unc-84, unc-85, unc-87, unc-96, unc-98, ung-1, use-1,
usp-39, usp-4, usp-48, utp-11, utp-14, vab-19, vacl-14, vamp-7, vang-1, vars-1, vav-1, VC27A7L.1, VC5.1, vdac-1, vep-1, ver-1, ver-4, vet-6, vgln-1, vha-1, vha-10, vha-15, vha-4, viro-2, vit-6,
vmo-1, vpat-1, vps-11, vps-25, vps-26, vps-33.2, vps-39, vps-51, vps-53, vps-60, vps-72, vps-8, W01B11.1, W01B6.5, W01H2.2, W02B12.16, W02B3.4, W02B3.7, W02D7.12, W02D9.2, W02H5.16, W02H5.5, W03D2.11, W03D8.2, W03F8.4,
W03F8.6, W03F9.11, W03G1.8, W03G11.2, W03G11.4, W03H9.1, W04A8.3, W04A8.5, W04B5.1, W04E12.4, W04E12.5, W04G3.10, W04G5.10, W04G5.16, W04G5.4, W04G5.8, W04G5.9, W04H10.2, W04H10.6, W05B10.3, W05B10.6, W05B5.1, W05E10.5, W05F2.4, W05F2.7,
W05G11.2, W05H12.1, W05H5.1, W06A7.4, W06B4.2, W06D4.3, W06E11.1, W06G6.17, W06H8.2, W06H8.4, W06H8.6, W07A12.4, W07A12.8, W07E11.1, W07E6.5, W07G4.5, W08E12.7, W08F4.1, W08F4.12, W08F4.13, W08G11.1, W08G11.5, W09C2.10, W09C3.1, W09C3.2,
W09C3.7, W09C3.8, W09C5.1, W09C5.12, W09D6.1, W09G12.6, W09G12.8, W09H1.4, W10C4.1, W10C8.4, W10C8.5, W10C8.6, W10D9.1, W10G11.1, W10G11.17, W10G11.19, W10G11.3, W10G11.4, W10G6.1, W10G6.6, wac-1.2, wago-5, warf-1, wdr-4, wdr-48,
wdr-5.1, wee-1.1, wee-1.3, wht-4, wnk-1, wrb-1, wrt-7, wrt-9, wshc-2, wts-1, xnp-1, xpa-1, xpf-1, xrep-4, xtr-1, Y102A11A.3, Y102A5C.27, Y105C5A.12, Y105C5A.22, Y105C5A.24, Y105C5A.508, Y105C5A.9, Y105C5B.1413, Y105C5B.15, Y105C5B.18,
Y105E8A.13, Y105E8A.21, Y106G6D.1, Y106G6D.3, Y106G6E.1, Y106G6E.4, Y106G6G.2, Y106G6H.14, Y108F1.5, Y110A2AL.2, Y110A7A.15, Y110A7A.21, Y111B2A.1, Y111B2A.2, Y113G7A.22, Y113G7C.1, Y116A8A.150, Y116A8B.1, Y116A8C.10, Y116A8C.19, Y116A8C.44, Y116F11A.1, Y116F11B.6, Y119C1B.10, Y119C1B.3,
Y13C8A.1, Y14H12B.1, Y14H12B.2, Y15E3A.5, Y17D7C.6, Y17G7B.17, Y17G7B.18, Y17G7B.19, Y17G7B.8, Y17G9B.2, Y17G9B.5, Y19D10A.11, Y19D10A.8, Y19D10B.4, Y1A5A.2, Y20F4.4, Y22D7AL.11, Y22D7AL.7, Y22D7AL.9, Y23B4A.1, Y23H5B.7, Y24D9A.7, Y25C1A.13, Y25C1A.14, Y25C1A.7,
Y27F2A.6, Y32B12A.5, Y32B12B.2, Y32B12B.8, Y32B12C.1, Y32F6A.4, Y32G9A.3, Y32H12A.6, Y34B4A.7, Y34D9A.3, Y37A1A.2, Y37A1A.3, Y37A1A.4, Y37B11A.3, Y37D8A.2, Y37D8A.25, Y37D8A.6, Y37D8A.8, Y37E11AL.5, Y37F4.5, Y37F4.6, Y37H2A.11, Y37H2A.14, Y37H2A.7, Y37H9A.1,
Y38C1BA.4, Y38E10A.1, Y38E10A.17, Y38E10A.8, Y38E10A.9, Y38F2AL.12, Y38F2AR.3, Y38F2AR.6, Y38H6A.1, Y38H6A.5, Y38H6C.13, Y38H6C.20, Y38H6C.24, Y38H6C.25, Y38H6C.8, Y38H6C.9, Y38H8A.7, Y39A1A.17, Y39A1A.20, Y39A1A.21, Y39A1A.22, Y39A1A.27, Y39A1A.3, Y39A3A.2, Y39A3A.3,
Y39A3B.1, Y39A3B.3, Y39A3B.7, Y39B6A.10, Y39B6A.25, Y39B6A.29, Y39B6A.42, Y39E4B.6, Y39F10C.3, Y39G10AR.16, Y39G10AR.9, Y39G8B.5, Y39G8C.2, Y39H10B.2, Y39H10B.3, Y40A1A.1, Y40B10A.9, Y40B10B.1, Y40H4A.2, Y40H7A.3, Y41C4A.11, Y41C4A.17, Y41C4A.21, Y41C4A.9, Y41D4B.15,
Y41D4B.4, Y41D4B.6, Y41E3.18, Y41E3.22, Y41E3.8, Y42A5A.3, Y42G9A.2, Y42G9A.3, Y42H9AR.1, Y43B11AL.1, Y43B11AR.3, Y43C5A.2, Y43D4A.1, Y43D4A.3, Y43D4A.4, Y43E12A.2, Y43E12A.3, Y43F8B.1, Y43F8B.17, Y43F8B.19, Y43F8B.24, Y43F8B.25, Y43F8B.3, Y43F8B.7, Y43F8B.9,
Y43F8C.7, Y44A6D.3, Y45F10B.12, Y45F10B.13, Y45F10B.8, Y45F10B.9, Y45F10C.6, Y45F10D.14, Y45F10D.15, Y45F10D.16, Y45F10D.6, Y45F10D.7, Y45F3A.1, Y45F3A.5, Y45G12C.1, Y45G5AM.4, Y45G5AM.6, Y46E12BL.2, Y46E12BR.1, Y46G5A.18, Y46G5A.29, Y46G5A.39, Y46H3C.4, Y46H3D.1, Y47A7.2,
Y47D3A.1, Y47D3A.34, Y47D3B.12, Y47D3B.3, Y47D7A.15, Y47D7A.9, Y47G6A.14, Y47G6A.19, Y47G6A.21, Y47G6A.26, Y47G6A.5, Y47H9C.1, Y48A5A.3, Y48A6C.8, Y48B6A.13, Y48B6A.5, Y48C3A.1, Y48D7A.1, Y48E1C.4, Y48G10A.1, Y48G10A.6, Y48G1BM.6, Y48G1BR.1, Y48G1C.11, Y48G1C.13,
Y48G1C.6, Y48G8AL.12, Y48G8AL.15, Y48G8AL.7, Y48G8AR.2, Y48G9A.12, Y48G9A.7, Y49A3A.3, Y49A3A.4, Y49E10.27, Y49E10.30, Y49E10.4, Y49F6B.12, Y49F6B.14, Y49F6B.6, Y49F6B.9, Y49F6C.7, Y49G5B.1, Y4C6B.3, Y4C6B.7, Y50C1A.2, Y50D4A.1, Y50D4A.5, Y50D4B.1, Y50D4B.6,
Y50D4B.7, Y50D7A.1, Y50D7A.12, Y51A2D.1, Y51A2D.13, Y51A2D.21, Y51B9A.7, Y51B9A.9, Y51F10.4, Y51H4A.25, Y51H7BR.8, Y51H7C.12, Y51H7C.13, Y51H7C.15, Y51H7C.7, Y52B11A.19, Y52D5A.2, Y52E8A.1, Y53C12B.1, Y53F4B.10, Y53F4B.14, Y53F4B.17, Y53F4B.23, Y53F4B.27, Y53F4B.36,
Y53F4B.62, Y53G8AM.2, Y53G8AM.4, Y53G8AM.7, Y53G8AR.1, Y53G8B.1, Y53G8B.3, Y53H1C.3, Y54E10A.11, Y54E10A.17, Y54E2A.5, Y54E2A.9, Y54F10AM.6, Y54F10AM.8, Y54F10AR.1, Y54F10AR.2, Y54G11A.3, Y54G11A.4, Y54G11A.7, Y54G11A.9, Y54G2A.10, Y54G2A.12, Y54G2A.16, Y54G2A.19, Y54G2A.20,
Y54G2A.24, Y54G2A.36, Y54G2A.41, Y54G2A.42, Y54G2A.45, Y54G2A.48, Y54G2A.52, Y54G2A.73, Y54G9A.7, Y55B1BR.5, Y55B1BR.6, Y55H10A.2, Y56A3A.7, Y57A10A.14, Y57A10A.29, Y57A10A.31, Y57A10A.5, Y57A10B.2, Y57A10B.7, Y57A10C.10, Y57A10C.8, Y57E12AL.1, Y57E12AL.6, Y57E12AR.1, Y57G11B.2,
Y57G11C.14, Y57G11C.30, Y57G11C.33, Y57G11C.40, Y57G11C.46, Y57G11C.5, Y57G11C.51, Y57G11C.7, Y57G7A.5, Y57G7A.8, Y58A7A.2, Y59A8B.25, Y59A8B.26, Y59A8B.8, Y59E9AL.5, Y59H11AR.3, Y59H11AR.4, Y60A3A.23, Y60A9.1, Y61A9LA.12, Y61A9LA.4, Y62E10A.6, Y62F5A.12, Y62H9A.10, Y62H9A.11,
Y62H9A.14, Y62H9A.2, Y62H9A.8, Y64H9A.2, Y65B4A.2, Y65B4A.8, Y65B4BL.1, Y65B4BL.4, Y66C5A.1, Y66D12A.1, Y66D12A.21, Y66D12A.24, Y66D12A.7, Y67A10A.11, Y67A10A.2, Y67D2.5, Y67D8C.1, Y67D8C.9, Y67H2A.2, Y68A4A.13, Y69A2AR.23, Y69E1A.1, Y69H2.10, Y6B3B.1, Y6B3B.3,
Y6B3B.9, Y6D1A.1, Y6E2A.10, Y6G8.5, Y6G8.8, Y70C5B.2, Y71A12B.15, Y71A12B.2, Y71A12C.2, Y71F9AL.11, Y71F9AL.7, Y71F9B.1, Y71F9B.9, Y71G10AR.1, Y71G12B.18, Y71G12B.25, Y71G12B.3, Y71H2AM.25, Y71H2B.11, Y73B3A.16, Y73B3A.18, Y73B3A.21, Y73B3A.3, Y73B3A.8, Y73B6A.1,
Y73B6BL.12, Y73B6BL.14, Y73B6BL.27, Y73B6BL.28, Y73B6BL.29, Y73B6BL.37, Y73C8B.2, Y73C8B.5, Y73F8A.10, Y73F8A.15, Y73F8A.32, Y73F8A.33, Y73F8A.36, Y74C10AL.2, Y75B12B.11, Y75B8A.23, Y75B8A.37, Y75B8A.6, Y75B8A.8, Y75D11A.1, Y76B12C.4, Y76B12C.9, Y77E11A.3, Y77E11A.8, Y79H2A.3,
Y7A5A.8, Y80D3A.16, Y80D4G.1, Y81B9A.3, Y81B9A.4, Y81G3A.6, Y82E9BR.14, Y82E9BR.2, Y82E9BR.5, Y82E9BR.6, Y82E9BR.9, Y87G2A.25, Y8A9A.3, Y92H12A.2, Y92H12BL.1, Y92H12BM.1, Y94H6A.12, Y94H6A.5, Y95B8A.2, Y95B8A.6, Y97E10AR.2, Y9C2UA.1, Y9C9A.13, Y9C9A.16, Y9C9A.17,
Y9D1A.1, yif-1, ymel-1, yop-1, zak-1, ZC101.1, ZC123.1, ZC13.1, ZC132.2, ZC132.9, ZC15.10, ZC15.5, ZC155.4, ZC190.8, ZC190.9, ZC196.1, ZC196.5, ZC204.6, ZC21.8, ZC21.9, ZC239.13, ZC239.16, ZC239.2, ZC239.22, ZC239.3,
ZC250.4, ZC262.2, ZC317.1, ZC317.7, ZC334.13, ZC404.16, ZC412.10, ZC416.2, ZC443.4, ZC443.7, ZC455.1, ZC477.3, ZC487.2, ZC513.1, ZC53.2, ZC581.2, ZC581.3, ZC84.1, zen-4, zfp-1, zfr-1, zgpa-1, zhit-1, zhit-3, zhp-1,
zif-1, zig-13, zig-2, zip-2, zip-5, zipt-13, zipt-17, zipt-2.2, zipt-3, zipt-7.1, zipt-7.2, ZK1010.5, ZK1010.6, ZK1010.8, ZK1025.2, ZK1025.8, ZK1037.6, ZK105.11, ZK1055.4, ZK1055.5, ZK1067.3, ZK1067.4, ZK1086.3, ZK1098.2, ZK1098.3,
ZK1127.4, ZK1128.3, ZK1225.1, ZK1225.5, ZK1240.1, ZK1240.5, ZK1240.8, ZK1240.9, ZK1251.3, ZK1290.10, ZK1290.11, ZK1307.3, ZK1307.8, ZK1320.7, ZK1321.1, ZK177.1, ZK218.1, ZK218.11, ZK262.20, ZK287.7, ZK287.9, ZK328.6, ZK355.2, ZK355.3, ZK355.8,
ZK380.5, ZK402.1, ZK402.5, ZK418.10, ZK512.1, ZK512.11, ZK512.2, ZK512.8, ZK546.19, ZK546.2, ZK546.3, ZK546.4, ZK593.9, ZK596.2, ZK6.6, ZK616.5, ZK622.1, ZK632.2, ZK637.12, ZK637.15, ZK652.8, ZK662.5, ZK662.6, ZK666.1, ZK666.11,
ZK666.14, ZK669.2, ZK673.4, ZK673.6, ZK682.7, ZK686.1, ZK688.11, ZK688.12, ZK697.14, ZK697.3, ZK721.4, ZK783.5, ZK783.7, ZK795.2, ZK795.3, ZK813.6, ZK822.1, ZK822.10, ZK822.9, ZK84.2, ZK84.4, ZK856.11, ZK856.16, ZK858.2, ZK858.5,
ZK858.8, ZK863.8, ZK867.2, ZK892.3, ZK892.6, ZK896.4, ZK899.2, ZK930.2, ZK938.10, ZK945.4, ZK970.8, ZK973.1, ZK994.1, zmp-1, zmp-3, zmp-4, zmp-5, zmp-6, znf-598, znf-706, ztf-1, ztf-11, ztf-20, ztf-25, ztf-26,
ztf-27, ztf-3, ztf-8, zyg-8

Transcription factor: dpy-27 (Chromosome condensation protein dpy-27)
